Organism: Homo sapiens
Source: miEAA, NPInter precursor

microRNAs (2):
hsa-mir-1301, hsa-mir-107

microRNA set: ADD2
